Gene list: Klatskin tumor
Species: Homo sapiens
Database: Enrichr library Rare Diseases GeneRIF ARCHS4 Predictions
Set type: genes associated with a disease
Resource: https://www.ncbi.nlm.nih.gov/gene/about-generif

Genes (200):
PALM2AKAP2, NEK7, EHD1, TRIP10, FMNL3, TMEM127, USP12, CREG1, PVR, CAPNS1, SZRD1, NFKB2, COL6A2, ATP13A3, LAMC1, ZDHHC5, CAPN2, NOTCH2, TNIP1, CYFIP1, YKT6, GNG12, ANO6, FLII, OSMR,
CLEC5A, IGFBP4, SEC61A1, HEG1, PDCD1LG2, SIRPA, PLEKHO2, FTH1, AMPD3, COL4A2, CTSZ, CD151, HDLBP, MYO1C, HMOX1, ARHGAP31, GPR84, DNASE1L1, LASP1, CAV1, CHPF2, GALNT2, SOCS3, GRN, SNX9,
LAMB1, TBC1D2, NT5E, ENG, RHOC, TRAM2, SLC16A3, RAPGEF1, GNS, MSN, CD81, PLXND1, EHD4, B4GALT5, AHR, SHC1, APLP2, ITGA5, TBC1D2B, CD109, PLEKHM2, COL6A1, CXCL1, SRC, CXCL3,
EMP1, CD93, MSC, TUBB6, EMILIN2, ABCC1, CRIM1, ISY1-RAB43, MGAT1, ADAM9, NDST1, CTSB, SQSTM1, ECE1, TGFBR2, TSPAN4, SQOR, UBTD1, LAMP1, LTBP2, SBNO2, SLC39A8, METRNL, SLC15A3, CD163,
TRAM1, NFKB1, ELK3, MYH9, RRAS, MAN2B1, JCAD, PTGS2, ANXA11, ETF1, FN1, CLIC4, NUCB1, TLN1, PFKFB3, PLOD1, PLAUR, PSAP, MYOF, CDC50A, SPHK1, CEBPB, NRP1, ICAM1, FNDC3B,
CCL2, SDF4, CAV2, ITGB1, CRTAP, ANXA5, PNPLA6, RAB5C, IER3, NFKBIA, NCEH1, ACTR3, DSE, TNS3, EHD2, CAPG, LRP10, MVP, PECAM1, NIBAN2, KIRREL1, DRAM1, ARHGEF2, CHMP4B, HTRA1,
PXDC1, MAFG, THBS1, EPAS1, ACTN1, CD68, FOSL2, PI4K2A, GNAI2, IRAK2, CD44, RNF145, MMP14, TXNRD1, SH2B3, FLNA, ITGB5, CTSL, PPIF, WDR1, SRXN1, LHFPL2, TPD52L2, LRP1, LRRC59,
MYO9B, CALR, LOXL2, RAB35, STEAP3, CAVIN1, SPSB1, ACTN4, PTPN1, ZC3H12A, TFE3, TIMP2, MYO1E, MAPKAP1, TPM4, FAM20C, TGFBI, TMBIM1, PPP1R15A, MAPKAPK2, TOM1, IL13RA1, LGALS1, HEXB, LMNA
